# Disorder of lymph node

Organism: Homo sapiens
Source: DisGeNET, all sources
Class: Disease or Syndrome

Score below 0.1, mostly text-mined (11):
- FOLH1 (folate hydrolase 1)
- CD80 (CD80 molecule)
- CTNNB1 (catenin beta 1)
- E2F4 (E2F transcription factor 4)
- FLT1 (fms related receptor tyrosine kinase 1)
- MDM2 (MDM2 proto-oncogene)
- MKI67 (marker of proliferation Ki-67)
- TP53 (tumor protein p53)
- U2AF2 (U2 small nuclear RNA auxiliary factor 2)
- MIB1 (MIB E3 ubiquitin protein ligase 1)
- IL4I1 (interleukin 4 induced 1)

UMLS: C0272394
